# SW1463 LARGE INTESTINE

Organism: Homo sapiens
Source: Enrichr library Cancer Cell Line Encyclopedia
Set type: genes highly expressed in a cancer cell line relative to other lines
Resource: https://portals.broadinstitute.org/ccle/home

Genes (177):
SPINK4, DKK4, SAMD5, HNF4G, GIPC2, NOX1, LOC146336, GPD1, IL33, KHK, KLK12, CYP4X1, LTK, SLC13A2, MUC17, OLFM4, AOC1, ASCL2, APOBEC1, ADGRG7, TLDC2, CEL, C9orf152, GUCY2C, PPP1R1B,
LARGE2, SLCO2B1, CDH17, EPS8L3, PHGR1, NOS3, LINC00261, CBLIF, FBXL6, BATF2, PLA2G12B, LGALS2, ACSL6, CDHR2, SEMG1, SLC7A9, LOC100506860, SLC52A2, KLK11, CHP2, GPA33, NR0B2, SNTG1, MYRFL, ERN2,
SLC5A1, IL22RA1, KIF9, ANKRD40CL, ARSL, MYO1A, NAT8B, C2, FABP1, MEP1A, KCNQ1, C3orf85, SLC6A20, TM4SF4, PAX4, LGALS4, CFTR, HEPH, GPR35, ABCB1, SSUH2, MYOM3, MLXIPL, SI, MALRD1,
FREM1, KCNE3, TMPRSS2, CDX2, OTC, CHST13, TRIM15, CA4, ANXA13, CLDN15, MT1G, GUCA2A, LRRC55, CKMT2, CES2, HNF1A, MOGAT3, BCL2L15, LOC441179, SLC39A5, B3GNT8, REG3A, LRRC66, TNFRSF25, DPEP1,
LOC646627, KRT20, TNNC2, TRABD2A, TFF3, LOC100505933, SLC17A4, LOC100132234, RETNLB, TUBAL3, NAALADL1, DEFA5, RASL11A, LOC100506373, MEP1B, ATP10B, ERICH4, AKR7A3, A1CF, TM4SF5, LOC100505989, CLRN3, CLPS, LRCH1, NEUROG3,
SEC23B, DEFA6, NR1I2, RBBP8NL, PPP1R14D, LINC01558, SLC38A11, CHDH, F10, XPNPEP2, TRAJ28, AKR1C4, SERPINA4, AIFM3, ISM2, EPHB3, CCL25, RFX6, OR51E1, GRK1, NHERF4, DNAAF11, CYP2B6, BTNL8, SOWAHA,
CALY, SLC15A1, CLDN2, MYO15B, TM4SF20, BCL2L14, KLK1, PRAC1, PRAP1, HNF4A, RBM19, USH1C, ACE2, MUC13, PPP3R2, APOA2, KLK15, LRRC31, CLCN2, TACR2, CDX1, VIL1, CIDEC, MTTP, RBP2,
CEACAM8, HHLA2
